microRNA set: LOC645513
Species: Homo sapiens
Database: miEAA, NPInter mature

microRNAs (20):
- hsa-miR-409-5p
- hsa-miR-129-5p
- hsa-miR-433-3p
- hsa-miR-224-5p
- hsa-miR-223-3p
- hsa-miR-18b-5p
- hsa-miR-5590-3p
- hsa-miR-140-3p
- hsa-miR-670-5p
- hsa-miR-142-3p
- hsa-miR-19b-1-5p
- hsa-miR-18a-3p
- hsa-miR-4735-5p
- hsa-miR-219a-5p
- hsa-miR-486-3p
- hsa-miR-340-5p
- hsa-miR-4770
- hsa-miR-6088
- hsa-miR-143-3p
- hsa-miR-196b-3p
